SKRC31
Homo sapiens, Harmonizome dataset CCLE Cell Line Gene CNV Profiles

cell line derived from kidney (Cancer Cell Line Encyclopedia)

Set type: cell line
Association: gene-cell line associations by copy number variation of gene across cell lines
Measurement: copy number variation by microarray

High copy number (501):
OCLN, RAB3C, CFHR1, CENPK, PPWD1, RGS7BP, SREK1, RNF180, KGD4, SREK1IP1, TRIM23, TRAPPC13, HTR1A, LOC100303749, SHISAL2B, PIK3R1, SLC30A5, CENPH, CCNB1, CCDC125, TAF9, RAD17, SGTB, DIMT1, LRRC70,
CWC27, CDK7, ADAMTS6, SCARNA18, MIR3977, TMEM167A, XRCC4, CD180, NLN, IPO11, KIF2A, ERBIN, HAPLN1, VCAN, MARVELD2, RPS23, ENC1, ZNF366, BDP1, TEX101, ARRDC3, ARRDC3-AS1, MIR4803, MAP1B, PTCD2,
MRPS27, MIR4804, SLF1, SMIM15, TNPO1, ATP6AP1L, MBLAC2, POLR3G, LYSMD3, BTF3, FOXD1, GFM2, NSA2, ERCC8, PMCHL2, MCCC2, GAPT, POU5F2, CETN3, EDIL3, FAM81B, MIR3660, TMEM171, MIR2277, GPR150,
RFESD, GCNT4, ANKRA2, UTP15, FAM169A, NR2F1, POLK, POC5, TMEM174, NR2F1-AS1, MIR9-2, MIR4280, CCNH, TMEM161B-DT, RASA1, TMEM161B, LINC03122, COX7C, SNORD138, LINC01554, SPATA9, RHOBTB3, GLRX, PART1, TENT2,
ERAP2, CAST, ERAP1, TSSK1B, ELL2, CMYA5, YTHDC2, CRHBP, ZBED3, AGGF1, SNORA47, DHX9, PLK2, ARSK, RIOK2, LIX1, MIR9-2HG, CARTPT, NPL, SHCBP1L, PTPRC, LNPEP, C5orf24, CAMLG, DDX46,
ATP6V1G3, CATSPER3, ELOVL7, TXNDC15, MIR4461, PCBD2, PITX1, PCSK1, SMAD5-AS1, IL9, LOC340074, SLC25A48, MACROH2A1, ZNF281, ARHGEF28, JMY, MTX3, HOMER1, THBS4, ANKRD31, CCNQP1, LINC00862, SEC24A, NCRUPAR, F2R,
S100Z, OTP, KIAA0825, F2RL2, TBCA, RGS2, RGS13, SCAMP1, FCHO2, PTGS2, RGS1, PLA2G4A, LHFPL2, ZSWIM6, RGMB-AS1, ACSL6, CSF2, IL3, NR5A2, P4HA2, SKIC3, ZBED3-AS1, TSLP, MIR583, MEF2C,
LAMC2, MIR1289-2, FSTL4, MIR181B1, MIR181A1, LOC389332, NBPF22P, LAMC1, DEPDC1B, REEP5, MINAR2, NEUROG1, CXCL14, KCNN2, EPB41L4A-AS2, MIR4784, VTRNA2-1, LOC150776, TGFBI, LINC02900, MCTP1, DCANP1, TIFAB, SRP19, LINC01023,
FER, MIR1278, GLRX2, ACOT12, STARD4, WDR41, PDE8B, EDEM3, SERINC5, ZCCHC9, F2RL1, MIR3936HG, MIR3936, ZFYVE16, ANKRD34B, FAM151B, PDLIM4, SLC22A4, RGMB, SLC25A46, CRSP8P, LOC644936, LECT2, FNIP1, MIR5003,
BHMT, BHMT2, ODR4, OCLM, PDC, RAPGEF6, HEXB, MIR4735, HMGCR, HSPA4, LOC100289230, MIER3, UBE2B, CDKL3, CHD1, ADGRV1, NDUFAF2, SETD9, MIR3661, TMED7-TICAM2, TMED7, TICAM2, FEM1C, SNORA13, EPB41L4A-AS1,
ADAMTS19, FAM174A, SMAD5, DDX4, MIR4633, MIR4460, ISOC1, NREP-AS1, HSD17B4, IL4, CCNI2, SEPTIN8, IL13, KIF3A, SKP1, DCP2, C5orf15, VDAC1, PPP2CA, RO60, UCHL5, C1orf21, RASGRF2, DTWD2, SLC22A5,
IL5, MTRNR2L2, DHFR, AP3B1, HINT1, LYRM7, TPR, PRG4, DMGDH, FBXL21P, AFF4, SOWAHA, UQCRQ, LEAP2, GDF9, SHROOM1, GS1-279B7.1, IVNS1ABP, MIR874, CDC42SE2, ARSB, ST8SIA4, ZCCHC10, CRB1, FAM170A,
ZBTB41, TMEM232, TRPC7, ADORA1, MYOG, PPFIA4, NCF2, SMG7-AS1, SMG7, APOBEC4, ARPC5, LOC100133050, LOC100289673, MAN2A1, IL6ST, BTG2-DT, BTG2, RGS18, CHI3L1, CHIT1, TSEN15, RGS21, COLGALT2, EPB41L4A, JADE2,
SPOCK1, SLC27A6, ACTBL2, BRINP3, F13B, STARD4-AS1, TCF7, NREP, RAD50, PJA2, TNFAIP8, CCDC112, PGGT1B, IL10RB-DT, IFNAR2, ASPM, CHSY3, MYOT, NPY6RP, MSH3, HNRNPA0, APC, IRF1, KLHL3, CARINH,
NMNAT2, XTBD1, RNF2, SNCAIP-AS3, HMCN1, LHX9, C1orf53, LRRN2, CERT1, MAST4, SLCO4C1, NIBAN1, SLCO6A1, SLC38A9, KCNT2, ARB2A, IL31RA, WDR36, TMEM183A, PRRC1, ESM1, GZMA, SOX13, ZBED6, FMOD,
OPTC, PRELP, DENND1B, LAX1, SAR1B, PRR16, REN, ETNK2, GIN1, PHAX, PPIP5K2, SPMIP10, CTXN3, MAP3K1, DMXL1, SNORA77, LINC00260, SEMA6A, FTMT, CAMK4, WNT8A, LOC100505841, ANKRD55, ZNF474, GFRA3,
FAM53C, SRFBP1, PPIC, FAM13B, PRDM6, CDC25C, ATP2B4, SNCAIP, SNX24, PKD2L2, REEP2, FBXL17, GPBP1, TMEM81, SPZ1, NUDT12, MYBPH, LINC00628, DSTYK, ARL14EPL, LINC00303, NEK7, GZMK, MEGF10, SNRPE,
GPX8, MIR449C, MIR449A, ATG12, CDO1, CDC20B, MIR449B, KISS1, GOLT1A, ZC3H11A, LMNB1, MARCHF3, C5orf63, CNTN2, SSBP2, NFASC, GRAMD2B, MZT2A, ALDH7A1, LOX, KIF20A, CDC23, BRD8, CEP120, PAM,
SNX2, MTREX, B3GALT2, CKMT2-AS1, CKMT2, RBBP5, MCIDAS, CCNO, MIR5687, RNF138P1, PLPP1, CSNK1G3, MDM4, MACIR, PIK3C2B, EGR1, PPP1R15B, LOC100272216, FBN2, RGL1, LVRN, RAB9BP1, DHX29, LINC00992, LOC440704,
SWT1, NME5, GTF2H2C, GTF2H2C_2, MCC, SLC12A2, MIR181A1HG, ETF1, SNORD63, HSPA9, SNHG4, SNORA74A, IQGAP2, SLC12A2-DT, TRMT1L, CFHR5, LRRTM2, ZNF608, IL10RB, AP3S1, HSPB3, CTNNA1, ECSCR, STING1, PAIP2,
UBE2D2

Low copy number (841):
ABHD5, ABCA1, MIR138-1, S100A9, TRAM2, OLFML2A, GOLGA2P7, LOC440300, GOLGA6L4, ANO10, SULT2A1, GRXCR1, GNA14, PRKCA, NRXN3, LOC642423, GABRB1, NEGR1-IT1, KRTAP1-1, PRKCB, GCLC, NLRP2, NEGR1, SPATA31A3, FAM74A3,
ZNF658, KRTAP2-2, TGFBR3, PMPCA, ENTR1, C9orf163, SEC16A, INPP5E, OBP2A, LCN1, LINC01502, PAEP, LCN9, SOHLH1, TMEM250, UBAC1, GLT6D1, MIR3689B, MIR3689D1, MIR3689D2, FCN2, FCN1, MIR3689A, MIR3689C, MIR3689E,
MIR3689F, GAB2, BRD3OS, MYMK, PTGDS, CLIC3, LCN12, DPP7, PAXX, C8G, LCNL1, LCN8, LCN15, SNHG7, LCN10, LOC100128593, SNORA17A, DIPK1B, LCN6, SNORA17B, CCDC183-AS1, TMEM141, CCDC183, KCNT1, CAMSAP1,
FOXD4L5, PDE4B, ATP10B, FAM163B, LOC401557, GTF3C4, TTF1, STKLD1, SLC2A6, SURF2, SURF1, REXO4, MED22, SNORD24, SNORD36A, CACFD1, RPL7A, ADAMTS13, SURF4, SURF6, SNORD36C, SNORD36B, GBGT1, OBP2B, EGFL7,
MIR126, AGPAT2, MIR4674, ZMYND19, FBXW5, MAMDC4, EDF1, AJM1, PHPT1, MIR4292, RABL6, MIR4479, NARS2, MIR3621, LRRC26, GRIN1, TRAF2, MAN1B1, MAN1B1-DT, NPDC1, LINC02908, FUT7, UAP1L1, SAPCD2, ABCA2,
ENTPD2, DPH7, FAM74A1, PPP1R26-AS1, PIR, RNU6ATAC, OR1N1, OR1L8, OR1N2, OR1J1, OR1J2, OR1J4, OR1L4, OR1L3, OR1L1, PRRC2B, SNORD62B, SNORD62A, PLPP7, CYSRT1, TUBB4B, SSNA1, CIMIP2A, STPG3-AS1, TPRN,
RNF224, NDOR1, RNF208, STPG3, SLC34A3, TMEM203, ANAPC2, NRARP, NELFB, UCK1, POMT1, DDX31, BARHL1, MED27, RALGDS, MIR602, EHMT1, LHX2, MIR601, CRB2, QRFP, ARRDC1, ARRDC1-AS1, MIR600, MIR600HG,
STRBP, GPR21, OLFM1, NACC2, MIR4669, MRPL41, ADAMTSL2, ZBTB26, ZBTB6, PPP1R26, PIR-FIGF, MORN5, NDUFA8, KRTAP2-1, SNORD90, PTGS1, LHX6, MRRF, RBM18, OR5C1, OR1K1, OR1B1, OR1Q1, OR1L6, AIF1L,
NSMF, ENTPD8, NOXA1, FAM78A, CFAP77, DBH, SPACA9, SETX, GTF3C5, CELP, ODF2, CERCAM, SLC25A25-AS1, PTGES2, PTGES2-DT, BBLN, SLC27A4, TRUB2, COQ4, URM1, MIR219A2, SWI5, MIR219B, GOLGA2, NR5A1,
ADGRD2, GAPVD1, PIERCE1, MRPS2, RXRA, WDR5, PDCL, RC3H2, LOC100129034, LRR1, RPS29, DNAAF2, RPL36AL, MGAT2, SARDH, LINC01599, VCPKMT, ARF6, NEMF, KLHDC2, NTNG2, GFI1B, TSC1, FIBCD1, POLE2,
GLE1, KLHDC1, SLC25A25, NAIF1, BRD3, CIZ1, MIR199B, MIR3154, MIR181B2, MIR181A2, EEIG1, PIP5KL1, DPM2, MIR181A2HG, ST6GALNAC4, ST6GALNAC6, MEGF9, CDK5RAP2, RABEPK, HSPA5, RPL35, WDR38, GOLGA1, ARPC5L, ZER1,
NAALADL2, CARD9, DNLZ, PNPLA7, IL1RAPL1, MIR4478, C9orf78, EPHA6, NUP214, GGTA1P, LINC01588, AK8, NRON, NEK6, ABO, FOXD4L3, ZNG1E, CEL, MIR3960, MIR2861, CDK9, FPGS, CFAP157, PTRH1, STXBP1,
MIR3911, TTC16, TOR2A, SH2D3C, RABGAP1, DNM1, AMBP, ZBTB43, AK1, MIR4672, KIF12, LOC100288842, PSMD5, TMX1, LINC00640, L2HGDH, LOC100506100, ZDHHC12, PKN3, DOLK, SH3GLB2, ZBTB34, PHYHD1, SPOUT1, ENDOG,
LRRC8A, TBC1D13, TMEM268, ATP6V1G1, ANGPTL2, MIR455, LINC02907, GPSM1, DKFZP434A062, FERMT2, NTMT1, ASB6, PTGES, TOR1B, TOR1A, OR13C4, OR13F1, PSMB7, SOS2, MIR4673, LRRC37A5P, GNG10, MIR4668, UGCG, SUSD1,
SHOC1, SNAPC4, EAPP, LOC642929, OR13D1, AQP7P3, LOC286367, OR13C9, ENG, ZNF79, SNORA65, RPL12, MAPKAP1, LCN2, NR6A1, EXOSC2, SLC46A2, FBXW2, CUTALP, RAPGEF1, DYNC2I2, SPTAN1, CFL2, LINC00963, DMAC2L,
CDKL1, SCAI, C9orf50, LINC02913, SET, IER5L, KYAT1, NUP188, POLE3, HDHD3, ALAD, BSPRY, ABHD12B, C9orf43, RNF20, PPP3R2, PTGDR, PTGER2, TXNDC16, GNPNAT1, OR13C8, OR13C3, PHF19, KLF4, GPR107,
NCS1, TNFSF15, LOC100272217, SLC2A8, SPTSSA, PBX3, FRMD6-AS1, NIPSNAP3B, NIPSNAP3A, LRSAM1, IGBP1P1, C5, NIBAN2, LINC00474, PRDM12, TNFSF8, CRAT, PPP6C, RTRAF, MAP4K5, MIGA2, DOLPP1, BRINP1, SLC31A2, SMC2,
FKBP15, RNF183, PRPF4, CDC26, LOC100505478, RGS3, PYGL, WDR31, PGAP4, TRIM9, LHX3, TTLL11, NID2, ERO1A, PRRX2, TRAF1, MBIP, OR2K2, BMP4, MIR5580, MIR147A, ASS1, RAD23B, PTCSC3, PPP2R3C,
GSN, PSMA6, TRIM32, SNORA70C, GARNL3, INSM2, TLR4, SNX6, CNTRL, CAVIN4, TMEFF1, MSANTD3-TMEFF1, GRIN3A, MIR548Y, PTPA, NFKBIA, ATL1, RALGPS1, ACTL7B, ACTL7A, TMEM245, FRRS1L, ABITRAM, MIR32, SLC31A1,
FAM225A, RPL10L, ZNF189, ALDOB, BAAT, MRPL50, GNG2, SEC23A, GEMIN2, NKX2-8, NKX2-1, SFTA3, TXN, CNIH1, CGRRF1, GMFB, CDKN3, TXNDC8, BRMS1L, ZFP37, STOM, TOR4A, PNN, QSOX2, KIAA0586,
DACT1, TIMM9, TOMM20L, PSMA3, INIP, FUBP3, MVB12B, L3HYPDH, GPR135, DHRS7, STX17-AS1, MSANTD3, FSCB, ZNF618, SNORD127, RAB14, SNX30, SAV1, DDHD1, FAM177A1, ELP1, WHRN, TRAPPC6B, AKNA, STYX,
PSMC6, USP20, PAX9, LINC00520, TBPL2, SOCS4, WDHD1, MAPK1IP1L, FBXO34, DLGAP5, PRORP, LGALS3, MUSK, MIA2, SLC25A21-AS1, RALGAPA1, LOC100288846, SIX1, ARID4A, ACTR10, SIX6, C14orf39, CCDC175, COL5A1, JKAMP,
LMX1B, TEX10, SEL1L, NIN, ABL1, PTPN3, CTNNAL1, AP5M1, CCDC198, NAA30, SSTR1, CLEC14A, KTN1, KTN1-AS1, RPL13AP3, ZNF483, TNC, PTGR1, MIR4308, ECPAS, DAB2IP, ACOT6, PNMA1, DNAL1, ACOT4,
FCF1, PROX2, AREL1, RPS6KL1, DLST, YLPM1, FOS, PGF, LINC01220, TMED10, NEK9, JDP2, PCNX4, DNAJC25, DNAJC25-GNG10, TAL2, SIX4, ZNF410, TRMT5, ENTPD5, PTGR2, MIR4709, NPC2, ISCA2, CDC50B,
PSMA3-AS1, GPR137C, FNBP1, HSDL2, NUMB, STX17, TMEM260, ALG2, SEC61B, MLH3, EIF2B2, ZC2HC1C, FRMD6-AS2, ACYP1, ORM1, FKBP3, DORIP1, PSEN1, BAZ1A, PPM1A, RIOX1, FAM225B, EXOC5, ADAM20, EGLN3,
MIR4503, SLC35D2, ATG14, SAMD4A, GCH1, LAMC3, OTX2, KLHL28, NCBP1, XPA, CCDC180, GPATCH2L, NR4A3, FKTN, ALDH6A1, BBOF1, MIR2278, CYLC2, MIR23B, MIR24-1, MIR27B, MIR3074, FBXO33, SLC38A6, MIR4505,
TGFBR1, ARMH4, ERP44, ANP32B, HEMGN, TRMO, LINC00648, FOXE1, DCAF4, LOC100132781, CTSV, HABP4, ZNF367, ZNF782, ZNF510, PLPPR1, LOC441455, ADAM20P1, PRXL2C, IRF2BPL, ZNF883, OR13C5, CIPC, LOC145474, MED6,
COL27A1, LOC158434, PRPF39, HSD17B3, ACOT2, SRP54, ARHGAP5-AS1, DIO2, GAS2L1P2, TMOD1, TDRD7, SUGT1P4-STRA6LP-CCDC180, LOC100499484, TMEM38B, TGFB3, MIS18BP1, VRTN, SYNDIG1L, FSD1L, WDR89, SGPP1, SLC44A1, LINC03033, ABCD4, VSX2,
MNAT1, FANCC, COQ6, FAM161B, RBM25, ERH, SLC39A9, PLEKHD1, EXD2, DENND1A, MAP3K9, NANS, GALNT12, GPR33, ZFYVE1, PIGH, RDH11, VTI1B, ARG2, SRSF5, SUSD6, SLC10A1, LOC100289511, CCDC177, G2E3,
ADAM21, CDC14B, PELI2, FOXA1, OR13C2, FANCM, SNORD56B, LINC00092, TSTD2, PTPN21, ERG28, TRIM14, IFT43, ANKS6, LRRC74A, VASH1, SLIRP-OT1, SLIRP, ALKBH1, SPTLC2, SNW1, EIF2S1, PLEK2, INVS, ZDHHC22,
NOXRED1, NGB, MIR1260A, SNTG1, DTD2, SLC71A3P, TOGARAM1, SYNJ2BP, ADAM21P1, COX16, FLVCR2, MIR624, SPATA7, LOC100506071, ERCC6L2-AS1, TTC9, LPAR1, PCNX1, LOC158435, PAPLN, ZC3H14, STON2, SNORA79, ESRRB, ANGEL1,
TEX21P, PPP2R5E, STRN3, HIF1A-AS2, FBP1, FBP2, PTBP3, KIAA1958, ATP6V1D, FRMD6, MIR5586, GSTZ1, POMT2, TMED8, SAMD15, VIPAS39, AHSA1, RDH12, ISM2, LINC01148, SCFD1, SYNJ2BP-COX16, LINC01551, FOXG1, FLRT2,
COCH, TDP1, SPINK4, BAG1, TTC8, ARHGAP5, AP4S1, HEATR5A, TBC1D2, HECTD1, GTF2A1, AKAP5, ZBTB25, CHURC1, GPX2, RAB15, MIR4706, FNTB, LOC100506321, CHURC1-FNTB, HSPA2, ZBTB1, AQP7, PPP1R36, SERTAD4BP,
NFX1, RHOJ, CHMP5, MIR4707, RBM23, C14orf93, HAUS4, AJUBA, PRMT5, RTN1, MTHFD1, ZFP36L1, DNAJA1, MAX, SLC7A7, HISLA
